Organism: Mus musculus
Source: Gene Ontology annotations
Aspect: biological process
Evidence codes: IEA electronic annotation; ISO sequence orthology

Genes annotated directly (1):
- Lpar1 (lysophosphatidic acid receptor 1): involved in, ISO; IEA

GO term: cellular response to 1-oleoyl-sn-glycerol 3-phosphate
Any process that results in a change in state or activity of a cell (in terms of movement, secretion, enzyme production, gene expression, etc.) as a result of a 1-oleoyl-sn-glycerol 3-phosphate stimulus.
Identifier: GO:1904566
Synonyms: cellular response to 1-oleoyl lysophosphatidic acid; cellular response to LPA; cellular response to lysophosphatidic acid; cellular response to oleoyl lysophosphatidic acid; cellular response to oleoyl-L-alpha-lysophosphatidic acid
Parent terms: is a cellular response to lipid; is a cellular response to oxygen-containing compound; is a response to 1-oleoyl-sn-glycerol 3-phosphate
